Zeb1 (zinc finger E-box binding homeobox 1)
Mus musculus, RegNetwork

Targets (6):
Ctbp1, Ctbp2, Pcbp2, Pkp3, Cdh1, Vim
